Disease: developmental and epileptic encephalopathy 46
Species: Xenopus tropicalis
Database: Alliance of Genome Resources disease annotations
Description: A developmental and epileptic encephalopathy characterized by onset in the first months or years of life of intractable seizures, global developmental delay, failure to thrive, hypotonia, hyperreflexia, and variably impaired intellectual development that has material basis in heterozygous mutation in the GRIN2D gene on chromosome 19q13.
Identifier: DOID:0080456
Synonyms: DEE46; early infantile epileptic encephalopathy 46; EIEE46; GRIN2D-RELATED CONDITION
Parent terms: is a early infantile epileptic encephalopathy; is a autosomal dominant disease; is a developmental and epileptic encephalopathy
Evidence codes: IEA electronic annotation

Associated genes (1):
- grin2d (glutamate receptor, ionotropic, N-methyl D-aspartate 2D): implicated via orthology, IEA based on GRIN2D (Hsa), Grin2d (Mmu)
